cell cycle progression in S phase: delayed
Saccharomyces cerevisiae S288C, Saccharomyces Genome Database phenotype annotations

Progression of cells through S phase, the part of the mitotic cell cycle where DNA synthesis occurs.

Child terms with annotated genes: cell cycle progression in S phase: delayed (hydroxyurea) (1); cell cycle progression in S phase: delayed (methyl methanesulfonate) (1)

Genes whose perturbation gives this phenotype (26):
- SPT6 (chromatin-remodeling histone chaperone SPT6): reduction of function, classical genetics, alpha-factor block release, delayed DNA synthesis with an increase in the number of cells with DNA content between 1N and 2N PMID:36924499
- CDC45 (DNA replication initiation factor CDC45): null, heterozygous diploid, increased accumulation of cells in the S phase of the cell cycle, indicative of a slight delay in th PMID:37907194
- SKN7 (kinase-regulated stress-responsive transcription factor SKN7): null, homozygous diploid, large-scale survey, cells accumulate with DNA content (HTP flow cytometry) indicative of a S phase delay PMID:19033152
- RAT1 (ssRNA exonuclease RAT1): conditional, classical genetics, semi-permissive temperature (30°C) | alpha-factor block rele PMID:19026778
- SRS2 (DNA helicase SRS2): overexpression, classical genetics, alpha-factor block release, slight delay relative to wildtype PMID:21459050; overexpression, classical genetics, alpha-factor block release, S phase delay aggravated relative to overexpression of wildtype SRS2 PMID:21459050
- SLN1 (histidine kinase): conditional, classical genetics, elevated temperature (37°C) | alpha-factor block release | h PMID:19477922
- DNA2 (bifunctional ATP-dependent DNA helicase/ssDNA endodeoxyribonuclease DNA2): reduction of function, classical genetics, alpha factor block release, synchronized cells delay passage through S phase of the cell cycle; asynchronous cells accumulate in PMID:31098407
- CLB5 (B-type cyclin CLB5): null, classical genetics PMID:1387626; null, classical genetics PMID:8319908
- YOX1 (Yox1p): overexpression, classical genetics PMID:12464633
- PSF3 (DNA replication protein PSF3): reduction of function, classical genetics PMID:35603789
- RRM3 (DNA helicase): null, classical genetics, delayed S phase assessed by flow cytometry PMID:36350688; null, classical genetics, delayed S phase assessed by flow cytometry and by an increase the fraction of cells with short bipol PMID:36350688
- CDC40 (Cdc40p): null, classical genetics, elevated temperature (36°C) | alpha-factor block release, synchronized cells enter S phase and accumulate as large budded cells with a 2N DNA content, delayed PMID:7753021
- MKK1 (mitogen-activated protein kinase kinase MKK1): activation, classical genetics, completion of DNA synthesis is delayed PMID:21143561
- RRP12 (mRNA-binding protein RRP12): conditional, classical genetics, elevated temperature (37°C), lesser delay is also observed at permissive temperature; no defect in ribosome biogenesis is observe PMID:21482668
- CTF4 (chromatin-binding protein CTF4): reduction of function, classical genetics, restrictive temperature (38°C) PMID:20381454
- CDC21 (thymidylate synthase): conditional, classical genetics, permissive temperature (23°C), 40% of cells in S phase versus 20% in wildtype cells PMID:19362086
- POL1 (DNA-directed DNA polymerase alpha catalytic subunit POL1): reduction of function, classical genetics, pronounced delay in S-phase progression; indicator of defective DNA replication kinetics PMID:42581759; reduction of function, classical genetics, moderate delay in S-phase progression; indicator of defective DNA replication kinetics PMID:42581759
- MCM10 (Mcm10p): reduction of function, classical genetics PMID:28510759
- YTA7 (chromatin segregase YTA7): null, classical genetics, alpha factor block release, mutant cells enter S phase similar to wt but progression is delayed PMID:34471130; reduction of function, classical genetics, alpha factor block release, mutant cells enter S phase similar to wt but progression is delayed PMID:34471130
- DPB11 (protein kinase activating protein DPB11): conditional, classical genetics, permissive temperature (23°C) PMID:12865298
- ORC2 (origin recognition complex subunit 2): unspecified, classical genetics, nocodazole block release PMID:19068484
- PAP2 (non-canonical poly(A) polymerase PAP2): null, classical genetics PMID:17179095
- DPB2 (DNA polymerase epsilon noncatalytic subunit): conditional, classical genetics, elevated temperature (37°C) | alpha-factor block release, after synchronous release at elevated temperature, cells progressed much more slowly through S phase PMID:18245343
- CDC6 (AAA family ATPase CDC6): conditional, classical genetics, permissive temperature (30°C) | alpha-factor block release, wt cells initiate S phase about 40 min after release from the G1 block, while mutant cells initiate  PMID:9892652
- PBS2 (mitogen-activated protein kinase kinase PBS2): overexpression, classical genetics, cdc7 block release | alpha-factor block release | osmotic st PMID:19477922
- GLN3 (nitrogen-responsive transcriptional regulator GLN3): null, homozygous diploid, large-scale survey, cells accumulate with DNA content (HTP flow cytometry) indicative of a S phase delay PMID:19033152

Further genes annotated to more specific terms (2):
- GLC7 (type 1 serine/threonine-protein phosphatase catalytic subunit GLC7)
- TOP3 (DNA topoisomerase 3)
